Compound: celecoxib
Species: Homo sapiens
Database: DSigDB
Evidence: approved drug, PubChem bioassay activity

Targets (37):
- ADORA3 (adenosine A3 receptor): IC50 24.622 uM
- ADRA2B (adrenoceptor alpha 2B): IC50 1.516 uM
- ADRB3 (adrenoceptor beta 3): IC50 16.124 uM
- AR (androgen receptor): Potency 23.9145 uM; Potency 60.882 uM; Potency 68.5896 uM
- CA12 (carbonic anhydrase 12): Ki 0.018 uM
- CA13 (carbonic anhydrase 13): Ki 0.098 uM
- CA14 (carbonic anhydrase 14): Ki 0.689 uM
- CA2 (carbonic anhydrase 2): Ki 0.021 uM; IC50 0.021 uM; IC50 0.181 uM; Ki 21.0 uM
- CA3 (carbonic anhydrase 3): Ki 7.4 uM
- CA4 (carbonic anhydrase 4): Ki 0.88 uM
- CA5A (carbonic anhydrase 5A): Ki 0.794 uM
- CA5B (carbonic anhydrase 5B): Ki 0.093 uM
- CA6 (carbonic anhydrase 6): Ki 0.094 uM
- CA7 (carbonic anhydrase 7): Ki 2.17 uM
- CA9 (carbonic anhydrase 9): Ki 0.016 uM; IC50 0.016 uM; Ki 16.0 uM
- CYP19A1 (cytochrome P450 family 19 subfamily A member 1): Potency 29.8493 uM; Potency 30.5133 uM
- CYP2D6 (cytochrome P450 family 2 subfamily D member 6 (gene/pseudogene)): IC50 1.0 uM
- CYP3A4 (cytochrome P450 family 3 subfamily A member 4): Potency 15.8489 uM
- DRD1 (dopamine receptor D1): IC50 27.994 uM
- ESR1 (estrogen receptor 1): Potency 7.4978 uM; Ratio Potency (uM) 23.8911 uM; Potency 23.8911 uM; Potency 54.941 uM
- MAPK14 (mitogen-activated protein kinase 14): IC50 0.81 uM
- MC4R (melanocortin 4 receptor)
- NFE2L2 (NFE2 like bZIP transcription factor 2): Ratio Potency (uM) 13.6854 uM; Ratio Potency (uM) 14.859 uM; Potency 26.6011 uM; Potency 66.8242 uM
- NR1I2 (nuclear receptor subfamily 1 group I member 2): Potency 5.6234 uM
- NR3C1 (nuclear receptor subfamily 3 group C member 1)
- OPRM1 (opioid receptor mu 1)
- PDPK1 (3-phosphoinositide dependent protein kinase 1): IC50 48.0 uM
- PLA2G7 (phospholipase A2 group VII)
- PTGER2 (prostaglandin E receptor 2): Active Concentration 20.0 uM
- PTGES (prostaglandin E synthase)
- PTGS1 (prostaglandin-endoperoxide synthase 1): IC50 0.723 uM; IC50 1.689 uM; IC50 1.88 uM; IC50 2.6 uM
- PTGS2 (prostaglandin-endoperoxide synthase 2): IC50 0.0022 uM; IC50 0.006 uM; IC50 0.0068 uM; IC50 0.01 uM
- RORC (RAR related orphan receptor C): Potency 33.4915 uM
- SLC6A2 (solute carrier family 6 member 2): IC50 7.308 uM
- SLC6A3 (solute carrier family 6 member 3): IC50 2.431 uM
- SLC6A4 (solute carrier family 6 member 4): IC50 6.276 uM
- STAT3 (signal transducer and activator of transcription 3)
